# MED28

Organism: Homo sapiens
Source: Enrichr library huMAP
Set type: proteins that physically interact with the named protein or belong to its complex
Resource: http://proteincomplexes.org/

Genes (27):
CCNC, CDK19, CDK8, MED10, MED12, MED12L, MED13, MED13L, MED14, MED15, MED16, MED17, MED18, MED19, MED20, MED21, MED22, MED23, MED24, MED25, MED27, MED29, MED31, MED4, MED6,
MED7, MED9
